Plasmacytoid Dendritic cell:Undefined
Homo sapiens, Enrichr library CellMarker Augmented 2021

Set type: marker genes of a cell type
Resource: http://biocc.hrbmu.edu.cn/CellMarker/

Genes (10):
- CLEC4C (C-type lectin domain family 4 member C)
- CLEC9A (C-type lectin domain containing 9A)
- IL3RA (interleukin 3 receptor subunit alpha)
- IRF8 (interferon regulatory factor 8)
- LILRA4 (leukocyte immunoglobulin like receptor A4)
- NRP1 (neuropilin 1)
- TCF4 (transcription factor 4)
- TLR3 (toll like receptor 3)
- TLR7 (toll like receptor 7)
- TLR9 (toll like receptor 9)
